Pathway: angiotensin IV signaling pathway
Species: Homo sapiens
Database: Rat Genome Database Pathway Ontology annotations
Description: Angiotensin IV is derived from angiotensin III through the action of aminopeptidase N. The receptor for angiotensin IV has been shown to be the insulin-regulated membrane aminopeptidase. Studies suggest that angiotensin IV signaling activates a number of intracellular second messenger systems and plays a role in vascular remodeling and memory.
Identifier: PW:0000458
Parent terms: is a angiotensin signaling pathway
Evidence codes: ISO sequence orthology; TAS traceable author statement

Genes annotated directly (4):
- AGT (angiotensinogen): ISO PMID:11282364
- RNPEP (arginyl aminopeptidase): ISO PMID:16537183
- ANPEP (alanyl aminopeptidase, membrane): TAS PMID:15638741
- LNPEP (leucyl and cystinyl aminopeptidase): TAS PMID:12591177
